CCR4-NOT core complex
Gallus gallus, Gene Ontology annotations

The core of the CCR4-NOT complex. In Saccharomyces the CCR4-NOT core complex comprises Ccr4p, Caf1p, Caf40p, Caf130p, Not1p, Not2p, Not3p, Not4p, and Not5p.

Identifier: GO:0030015
Parent terms: is a intracellular protein-containing complex; part of CCR4-NOT complex
Aspect: cellular component
Evidence codes: IBA biological aspect of ancestor; IEA electronic annotation

Genes annotated directly (5):
- CNOT1 (CCR4-NOT transcription complex subunit 1): part of, IEA; IBA
- CNOT2 (CCR4-NOT transcription complex subunit 2): part of, IEA
- CNOT7 (CCR4-NOT transcription complex subunit 7): part of, IBA
- CNOT8 (CCR4-NOT transcription complex subunit 8): part of, IBA
- CNOT9 (CCR4-NOT transcription complex subunit 9): part of, IBA
